# Sertoli cell, Undefined

Organism: Homo sapiens
Source: CellMarker 2.0
Tissue: Undefined
Condition: normal

Marker genes (17):
- Vimentin: company (PMID )
- Cytokeratin-18: company (PMID )
- Cyclic potein-2: company (PMID )
- M2A: company (PMID )
- Calretinin: company (PMID )
- SOX9 (SRY-box transcription factor 9): company (PMID )
- Clusterin: company (PMID )
- Serotonin receptor 1A: company (PMID )
- mMullerian inhibiting substance: company (PMID )
- GATA4 (GATA binding protein 4): company (PMID )
- anti-Mullerian hormone: experiment (PMID 15536161, 16131574)
- Inhibin beta B: experiment (PMID 16131574)
- Stem cell factor: company (PMID )
- GATA1 (GATA binding protein 1): company (PMID )
- Inhibin B: company (PMID )
- Androgen-binding protein: company (PMID )
- Desert hedgehog: company (PMID )

Cell Ontology: CL:0000216
Papers: Testicular anti-mullerian hormone secretion is stimulated by recombinant human FSH in patients with congenital hypogonadotropic hypogonadism. The Journal of clinical endocrinology and metabolism 2004 (PMID 15536161) | Low risk of impaired testicular Sertoli and Leydig cell functions in boys with isolated hypospadias. The Journal of clinical endocrinology and metabolism 2005 (PMID 16131574)
